# mmu-miR-26a-5p (part 1 of 2)

Organism: Mus musculus
Source: DIANA-TarBase v9

Targets supported by HITS-CLIP (7174):
Abca1 Bora Rab11a Smg5 Prr14 Mapk6 Gpatch8 Adamts1 Kansl1 Tbk1 Rnf146 Trim32 Csk Zbtb7a Uba1 Serinc3 Haus3 Tmem192 Vps29 Themis2 Map1b Afdn Gng12 Tymp Atp1a1
Mmgt1 Tsn Ptpn9 Jam2 Ccnq Rab21 Purb Setd1a Sav1 Adm Akr1c12 Ldlrad4 Tox Klf5 Pcnt Taf2 Cramp1 Tprkb Mmp16 Slc35b1 Atp5mg Pald1 Fdft1 Atf4 Oard1
Fgf1 Serpind1 Slpi Ythdf1 Gdf15 Slc46a3 Hdac6 Daxx Adgre1 Slc25a22 Mgat5 Gpn3 Rad9a Atxn7l2 Tmem126a Ifng Cep57 Arl6ip1 Plekho1 1700066M21Rik Kansl3 Garre1 Satb1 Kcnk3 Lpar4
Degs1 Plscr4 Abca3 Eogt Ikbkb Bcl11b Rnmt Basp1 Smchd1 Atg5 Ttll12 Socs3 Foxo3 Lsm14a Pygb Scap Tbrg1 Mtmr12 mt-Nd6 Ypel3 Cdc16 Dlst Ank2 Ubqln2 Arf4
Klhl7 Elp6 Sp3 Casc3 Plxnd1 Ski Rps9 Rps20 Ets2 Dhrs7 Aifm2 Zfp697 Parm1 Dlg1 Mcm6 Plin4 Mtss1 Plekhm1 Tmem128 Slc30a7 Sgo2a Zbtb14 Gbp2 Zfp236 Nsun4
Fosl2 Pgm2 Zeb1 Mfsd6 Fam149a Flrt2 Avl9 Zfand5 Rb1 Fbxl18 Rab4b Stard3nl Chmp4b Mbnl2 Notch3 Cntrl Snai2 Nudcd3 Maf Scamp5 Moap1 Cdh11 Psip1 Fbxw2 Cttnbp2nl
Rpa1 Uba5 Rab38 Papola Fndc1 Rsrc2 Clpx Abhd10 Tmed8 Btg1 Rgs1 Cdc73 Klhl18 Csnk2a2 D030056L22Rik Mob3a Zbtb37 Ythdc1 Stag2 Plin2 Bnip5 Pqbp1 Cgnl1 Herc3 Bod1
Wnk1 Paip1 Ttyh3 Rbm26 Slc27a5 Uggt2 Gart Psmd11 Trp53inp2 Efemp2 Tango2 Fto St6gal1 Rab1b Sh3pxd2a Pear1 Abr Klf13 Frmd8 Cyp4a31 Eva1a Eif4e2 Prkci Slc29a3 Cd69
Ncbp1 Lyzl4 Mcm10 Cecr2 Slc35c1 Zbtb39 Hspa4l Srsf6 Fhip2a Gins1 Dnajc10 Mycbp2 Cxxc5 Cluh Mrpl14 Abat Tns2 Dhx38 Akap11 Zmiz2 Wdr1 Piga Fem1c Pi4k2a Coro2a
Srgap2 Pdcl Arl15 Rnf141 Fads3 Hdac3 Erap1 Epb41 Tenm4 Kctd10 Hacl1 Tnrc18 Cnot6 Kirrel1 Mettl14 Myo9a Strbp Rtraf Rab18 Emc2 Jade1 Mtx2 Eif4enif1 Cdk1 Meis1
Tagap Cdc6 Unc45b Kdm3b Ppp1r3c Atp5f1b Smarcc1 Nedd4 AI182371 Sucla2 Mospd2 Gclc Sms Ncstn Mdh1 Tmem260 Cmtm3 Amotl2 Cab39 Hp1bp3 Sos2 Dennd1a Spacdr Tiam1 Kifbp
Ptpn22 Ltn1 Zfp40 Pip4k2c Socs6 Khnyn Senp7 Dusp1 Tmem60 Rnf144b Swap70 Slc9a8 Rbm12 Zfp866 Pdcd6 Itm2a Rbm47 Myocd Nus1 Ccdc88c Smc2 Cltc Phf12 Tbp Lama2
Yeats4 Mest Ido2 Agtrap Dock11 Tor1aip2 Necap1 Rabgap1l Ccdc28b Heatr1 Arl4c Osbpl1a Limch1 Xirp1 Socs5 Cul2 Tceal3 Brd1 Foxm1 Septin9 Wdr81 Fbf1 Slc1a2 Drp2 Gata3
Polr1f Osbpl2 Kcnk10 Eci2 Krr1 Yod1 Steep1 Anxa6 Rcan2 Cyth4 H4c8 Ppp3r1 Mcoln1 Atp8a1 Golm2 Usp10 Kcnk1 Rigi Serpina1b Ankrd11 Atp6v1d Myh4 Ccne1 Ppp6r1 Myh8
Usp9x Acvr2a Comt Tatdn2 Arid5b Kctd20 Cyp2c29 Nvl Rexo2 Pik3c3 Senp6 Cux1 Pdha1 Sars1 Mcee Stat4 Vldlr Ephb3 Adat1 Csnk2a1 Lpar6 Bin3 Gm45837 Nt5e Ces1g
Gnpnat1 Bmf Zfp386 Xpo1 Supt5 Ei24 Clec2i Wbp4 Camsap1 Mrs2 Nrros Cnot8 Senp1 Nup160 Zfp175 Adnp2 Ryk Klhdc10 Fli1 Ercc8 Erbb3 Klhl24 Kcnn3 Edem2 Msh6
Taf1a F2r Sh3bp5 Gpr108 Lap3 Spg21 Herpud2 Fbxl19 Uhmk1 Mbip Nup50 Ifit3 Cd96 Asap1 Dpp8 Cd101 Sh3rf1 Cdk5rap2 Atr Pole3 Hoxc9 Pdcd11 Slc5a3 Tor1aip1 Cd151
Bop1 Cep162 Napa Smpd1 Tbc1d5 C8a Tepsin Raf1 Sass6 Mier2 Fkbp14 Cacna2d1 Rnf41 Nup93 Hsd17b4 Arap3 Rdh10 Kdm1a Pex1 Tcf7 Ppp1r12a Dusp4 Snrnp40 Tmem167 Ddr2
Apc Rnf169 Npepl1 Flna Mapre1 Sh3glb1 Pld1 Aasdhppt Stk40 Kcnk5 Fryl R3hdm1 Tet2 Kdm5b Cbx5 Tmem242 Mmp24os1 Arhgap25 Ugt1a1 Ctsb Elp1 Deptor Tpcn2 Smpdl3a Klhl2
Frs2 Fbxo22 Psmb4 Gm37988 Tmem68 Zfp383 Swi5 Cenpa Apcdd1 Maz Cnot10 Rhoh Runx1 Mgarp Neb Mier3 Kdm6a Golt1b Abhd2 Rps6ka2 Ibtk Sf3b1 Sh3bgrl2 Gsk3b Treml2
Fgfr1op2 Qpctl Dmxl2 Rtn4ip1 Arl5b Ncf1 Cyp4v3 Tbcb Ppp2r5a Vps13b Micos10 Nsd2 Ncoa7 Dcaf6 Cbl Igsf23 Esd Eif1a Cp Ube2j1 Bag4 Abi1 Mcmbp Hnrnph2 Rab27a
Atad1 Man1a Plg Mia3 Bclaf3 Kdm4b Fads1 Rbbp8 Brd2 Tfr2 Aifm1 Plcxd2 Apmap Map2k1 Pxn Zer1 Cyth2 Plxnc1 Wdr45 Tipin Ncln Acat1 Dhx15 Suv39h2 Ptprs
H2-D1 Cry1 Wdr20 Pglyrp2 Pcnp Smpx Atp5mc3 Ifngr1 Isca2 Akna Pou2f1 Lrp10 Mrpl52 Shisa6 Tmed5 Ahsa2 Clec16a Nipbl Hnrnpl Slbp Usp39 Bri3bp Hsd17b7 Tsr1 Ccnl1
Apoa4 F3 Nckap5l Marcksl1 Entr1 Selenot Coxfa4 Papss1 Rabggtb Haus2 Osm Edn1 Wdr45b Mindy3 Slc6a9 Fbxo36 Cct4 Snx17 Slc25a1 Acaa2 Stat5b Nme1-nme2 5730455P16Rik Sptlc2 Mif4gd
Reln Fyttd1 Wipf2 Topbp1 6430571L13Rik Gprc5c Insig2 Wbp1l Chml Copg1 Ces3b Sel1l3 Sdhaf4 Cmbl Zfp622 Ash2l Hmgn1 Rpsa Enpp4 0610030E20Rik Arhgap1 Kmt2a Kdm4c Baz1b Nr1d1
Dhx30 Tcaim Zmynd8 Prpf18 Tpi1 Nedd4l Xrn2 Fam76b Dmp1 H2bc11 Prrc1 Zfp397 Lin54 Dlgap5 Chrac1 Afg3l2 Oxct1 Pfas Pakap Ctla4 Tgtp2 Anks1b Laptm4a Ubr3 Spag5
Ro60 Kdm5d Oaz2 Vamp1 Sulf1 H2-Q10 Sec24a Dlg5 Slc25a44 Utrn Numa1 Tulp4 Pcyt1a Smg6 Tmem263 Pstpip1 Parp14 Brpf1 Eftud2 Gria2 Mtcl1 Tspan31 Cenpp Chmp2b Epb41l3
Mcm7 Heatr6 Ube3a Tat Knop1 Slc25a13 Arl16 Map7d1 Crybg3 Tomm7 Ccsap Sgk1 Noazfp Ppig Mta1 Pik3ca Cfap418 2410004B18Rik Rps15 Mtmr14 Smoc2 Hnrnpa2b1 Ston2 Tuba8 B230219D22Rik
Dock4 Prkcb Clk1 Vps11 Plekha3 Cytl1 Pik3r4 Vps41 Prpf19 Cfap36 Tars2 Spata2l Tmem106b Srsf11 Cplx2 Cldn12 Hjurp Ttc4 Lats1 Paxip1 Hdhd5 G3bp2 Nrbf2 Glg1 Hivep3
Mitf Wdr74 Repin1 Map7 Ifi44 Mgat1 Dsp Phkb Hycc2 Drosha Cstb D430041D05Rik Arhgef10 Phactr2 Ppp1r14c Usp12 Irs1 Rbl2 Ryr1 Dad1 Gpr26 Cbr4 Klhl5 Naf1 Map3k5
Serp1 Itgal Itga4 Dido1 Ctns Cfl2 Nsmf Tbc1d13 Prim2 Rad23a Adam15 Wdr44 Stk10 Itih2 Atxn7l1 Rbx1 Dnajb2 Zfp955b Celf5 Cnep1r1 Wrn Tusc3 Timm10b Plk3 Vav1
Nmd3 Atp5f1d Pkhd1 Dcp2 Dlc1 Auh Klhl28 Sptlc1 Cmtm4 Dusp2 Slc7a1 P4ha1 Tmem88 Edc3 Hpgd Kat14 Gtf2f2 Ifngr2 Zfp788 Chmp1b2 Aldoa Phip Slc39a7 Map4k5 Wdr7
Cdk4 Chfr Aga Atp8b2 Camk2d Cox11 Grk6 Tcn2 Hdac9 Ston1 Ntrk3 Gnao1 Pdgfrb Gnaq Arid3b Lox Hspg2 Ddx10 Farsb Sypl1 Tank Ap1m1 Atp13a1 Ikzf1 Nrn1
Ankrd40 Sar1b Hoxa5 Bcap31 Frmd5 Gsap Wdr37 Gm6665 Tsnax Panx1 Ntrk2 Amz2 Thg1l Astn1 Hk2 Lmnb1 Map3k2 Pcx Selenoo Csnk1g2 Lrrc14b Lrba Nxt2 Gfpt2 Pdia6
Akap13 Sgcb Ap1b1 Hexa Zfp983 Klc2 Vav2 Pum2 Rbm27 Izumo1r Dkc1 Tmem87b Eif2s1 Rapgef4 Lrrc8a Pus10 Notch1 Rassf8 Adam23 Fth1 Slc30a9 Polr1e Fmnl1 Prune2 Mrpl34
Cand1 Zcchc2 Dph3 Dcbld2 Ggn Zfp280b Slc35a1 Eif2b5 Plin5 Tbccd1 Nufip1 Clasp1 Cep250 Onecut2 Pwwp2a Rpgrip1l Myh2 Foxp4 Parvb Rer1 Psmd10 Btla Tmod3 Stk25 Llgl1
Setd2 Trub1 Slc35e1 Tshz1 Stimate Limd1 Nf1 Mapkap1 Sf3a3 Sval3 Gnptab Nab1 Isoc2a Tubgcp2 Smco4 Glul Slx1b Esf1 Snx33 Hps3 Trat1 Ppm1k Dmpk Npnt Dap
Sec14l2 Prdm4 Cep170 Spty2d1 Ly6c1 Cc2d1b Txn1 Agpat3 Rbsn Ripk2 Rasgef1b Pcmtd2 Aldh1l2 Trim25 Slc25a30 Svil Zfp384 Ift22 Lyz2 Prkca Senp5 Iqgap1 Susd6 Rbpj Cpne8
C3ar1 Nhsl2 Pxk Ube3c Rcc1 Rpl5 Zfp511 Ralbp1 Sp100 Gimap9 Pvr Gucy1b1 Fam193a Armcx1 Ikbkg B4galt3 Pex6 Eif3h Nexmif Vkorc1l1 Eml4 Erp29 Bap1 Morc2a Nop10
P2rx4 Rnase6 Pigu Smg7 Cd164 Kank1 Tmx1 Arhgap35 Atxn3 Zfp644 Lpcat1 Ccr2 Rfc3 Myl12b Ppp1cb Ndst1 Lef1 Vsir Sptbn1 Plekha8 Ptgs2 Wwp2 Ntn3 Ect2 Prdm2
Gatd1 Kat6b App Gulp1 Eif3g Lars2 Bloc1s5 Fkbp1a Eif4a3 Hsp90aa1 Arpp19 Lrch2 Dapl1 Cenpq Itga5 Gpc4 Mfsd11 Smad7 Lamb1 Kcnd2 Cldn2 Ssr1 Ttyh2 Atp6v1b2 Abcf1
Szrd1 Csrnp1 Trip10 Selenof Camk2a Zdhhc17 Eipr1 Agbl5 Ctnna3 Limk2 Nans Nipsnap3b Psmd5 Tm9sf3 Rpl13a Elf4 Dock9 Ric1 Rbm25 Crcp Nat8f1 Psmb1 Rpl14 Tmem18 Acad12
Rbm48 Pid1 Rasa3 Ube2b Nme2 Ipmk Slc37a3 Cnih4 Pdk1 Clip1 Arl4a Ccn2 A4galt Ccdc50 Rspry1 Gpr180 Tifab Nfxl1 Dennd6a Gpr63 Pcid2 BC004004 Ddx21 Pycard Gm56820
Echdc1 Iqcb1 Ch25h Ptp4a2 Nasp Zfp53 Ddit4 Cdca7l Asgr1 Ncald Lrif1 Dnajb12 Smarca4 Wfs1 Hc Zswim6 Dip2a Ubxn8 Kctd12 Braf Cspg4 Il10rb Dcaf8 Nwd2 Lsamp
Ap4m1 Igsf1 Clec4d Pdcd4 Kctd18 Impdh1 Usp53 Heatr3 Med13l Cgrrf1 Slamf7 Cdkn2d G2e3 Scg2 Cpb2 Pan3 Cd44 Igfbp3 Sltm Irgm2 Esyt1 Tmem70 Mtpn Appl1 Runx2
Psme4 Pcmt1 Casp9 Ech1 Crat Rnf145 Pbxip1 Sla Cacnb4 E2f7 Csnk1a1 Plekha5 Ly75 Cttnbp2 Tbx21 Fam199x Eapp Sec22b Tbc1d8b Fktn Eppk1 Crebzf Ttc17 Cpsf6 Fam162a
Phf21a Tmco1 Atxn7l3 Pygm Grhpr Usp38 Hspd1 Trmt10b Man2a1 Anxa4 Anapc2 Cops7b Elob Zik1 Tbc1d31 Inpp4a Adcy9 Shroom4 Atf7 Ncoa1 Stx17 Mdh2 Agpat4 Zfp655 Ap2a1
Zfp385b Srsf7 Tmem19 Slc39a14 Trim56 Nup210 Ccdc69 Polr3c Ccm2 Mdm2 Ap1s1 Tanc2 Unc93b1 Flnc Cmpk2 Ctbp2 Spon1 Adora2b Tgfb3 Tbl1x Eya1 Cyp2c50 Dhx58 Epb41l2 Tlcd4
1810030O07Rik Cast Ntn4 Mbd1 Ammecr1l Sigirr Lactb2 Cyfip2 Yipf5 Gigyf2 Coro6 Tns1 Syngap1 Tollip Tax1bp1 Dpyd Psma1 Fam135a Pcgf6 Pitx2 Adh1 Adck1 Sgsm2 Prpf6 Fbxo9
Dus2 Tcp1 Furin Ebp Sec23a Tln1 Trpm7 Cdk2 Qser1 Ankrd27 Hrg Dnaaf2 Gnpda1 Pcdhac2 Lims2 Sparcl1 Gm42715 Med13 Rap1gds1 Gfer Rsrc1 Smarca5 Lrrn3 Lmf2 Ecm1
Pdxdc1 Appbp2 Prim1 Aldh6a1 Ddx20 Lactb Got2 Igf1r Zfp87 Ptpn11 Rabep1 Prpf8 Anapc4 Med19 Tob2 Tnc Cpd Npr2 Sharpin Pbx1 Cbfb Usp8 Ctdsp2 Pnrc1 Map9
Tgm2 Derl2 Amfr Ap4e1 Ndufa12 Usp3 Skic3 Xiap Saraf Atp2b2 Gmps Epas1 Acap2 Phka2 Gpr174 Gba2 Acp2 Kng1 Dbp Cox19 Akr1e1 Styx Slc22a15 Pnpla8 Ulk3
Parp10 Ikzf2 1110002E22Rik Tardbp Kctd9 Otud1 Epha2 Vma21-ps Kmt2d Dnajc24 Xpo5 Mybbp1a Eif1b Fnip1 Zfp568 St3gal5 Suclg1 Cask Scyl1 Kmt5a Vrk1 Adprhl1 Cmpk1 Sgo1 Rhno1
Gmnn Coa6 Arhgef10l Med12 Tor4a Cracd Pex5 Hgd C4b Alkbh8 Kif3b Higd1a Gga1 Arcn1 Timp3 Nfe2l1 Slc10a3 Pak3 Cd48 Zfta Tubb3 Supv3l1 Atf6 H2-K1 Fam174b
Tlr6 Naca Ewsr1 Cacna1e Anks4b Nf2 Pcgf5 Pfkfb2 Cd27 Bbs5 Dync1h1 Atf6b Notch2 Slc16a12 Swt1 Lhfpl6 Golga4 Napepld Crk Smim14 Dnah7a Acap3 Gstm1 Hira Rnf38
Lysmd3 Pdzd2 Trpm3 Plxna1 Wasf1 Srp68 Mrpl28 Xpot Hspa4 Arhgef9 Elavl3 Wbp2 Helz2 Smap1 Ap2b1 Zfp365 Atraid Cldnd1 Babam2 Gatm Stac2 Rasgrp3 Nampt Arhgap12 Klf3
Shank3 Phactr1 Mylk3 Tbck Ermp1 Dstyk Hadh Aqp1 Tmem245 Slc25a25 Serpinf2 Ccdc66 St13 Kif23 Tbc1d1 Trim26 Mpdu1 Lpxn Nfrkb Pik3c2b Agfg2 1700025G04Rik Hspb6 Acly Dnajc18
Abtb2 Tvp23b Spint2 Iah1 Btbd3 Slc26a2 Papolg Ccnj Sccpdh Mms22l Nlgn1 Ccdc112 Nsd3 Kpna6 Utp23 Zfp518b Neil3 Sp140 Ankrd63 Fip1l1 Sh3bp2 Zfp445 Nrbp1 Snx6 Plcb3
Gskip Zc3hav1 Pik3cd Slc67a2 Psmd12 Tgfbr2 Tmem131l Exoc3 Rcn1 Cacfd1 Mtch2 Hipk3 Trrap Kbtbd2 Mecom Mknk1 Miga1 Nr2c1 Bak1 Mkrn1 Tnfrsf21 Sf3b3 Ptpn2 Ulbp1 Ube2e3
Efna1 Fastkd3 Ascc2 Emb Pdlim5 Klb Ube2l3 Slit2 Dpf1 Hnrnpul1 Ndufb8 Mybpc3 Serpinb6b Rab12 Sel1l Snx7 Clp1 Grtp1 Acot11 Acadvl Traf3 4833420G17Rik Serpinb1a Tenm3 Zfp710
Ptchd1 Git2 Irf2 Tmbim1 Gpr68 Trib1 Kpnb1 Zkscan8 Akt2 Snx3 Mex3c Cyria Phf8 Pias1 She Tsc2 Aspa Myh11 Arhgef3 Dpy19l1 Cenpe Rab11fip5 Mis18a Tmem143 Coa4
Mical1 Ca14 Nudt8 Nars2 Slc35b4 Inpp5k Adam12 Pex19 Orai1 Shprh Tpd52l2 Entpd5 Pcdhb22 Epn1 Shisa5 Cul4b Gm20537 Naa50 Gid4 Mthfd1 Fez2 Ppm1j Sobp Fdx1 Syn2
Copb2 Klc1 Gtpbp8 Maml2 Ddx59 Ywhaz Ss18 Miga2 Ndufs1 Gnl3 Bud13 Gbf1 Lamp2 Larp4b Arhgap28 Ifrd1 Fubp1 Papss2 Hspb8 Txndc17 Igfn1 Adgrl3 Nol3 Cd40lg Chd3
Gosr2 Tmem268 Pnisr Ank1 Clec4n Zfp654 Iqschfp Pde5a Dnmbp Fam53b Itga2 Myod1 Slc41a1 Pggt1b Lcor Vdr Col12a1 Castor2 Rsad2 Sertad4 Arhgef15 Ptbp1 Sowaha Nucleolin Adipor1
Ccser2 Cops5 Kcnj3 Topors Fam117a Adhfe1 Pnp Kpna4 Bmpr1a G3bp1 Usp19 Sdhd Lrig2 Larp7 Psmd6 Orc2 Plek Fgf9 Birc2 Chd7 Gpsm2 Ube2h Cideb Tasor2 Pde10a
Mageh1 Mfap3l Bcorl1 Glce Mios Ube2d2a Serpina10 Unc119 Akap9 Pnn Rfc2 Acaca Poc1b Eif6 Smarcd2 Copz1 Nek6 Rnf128 Shc4 Rbm39 Pxmp2 Ppme1 Ptprm Mrps15 Col5a1
Ccdc8 Hook3 Uggt1 Faah Aptx Foxo4 Gltp Cenpf Brox Vps4b Asns Faf2 Mcm3ap Ripk1 Rab10 Pbx2 Zbtb20 Ddx1 Col6a3 Jag2 Hmgxb4 Chl1 Dennd2c Epha4 Scn2b
Cspp1 Hint2 Stk35 Ankrd52 Casq1 Rps5 Rad50 Cpa3 L1cam Slc19a2 Tubd1 Ppil1 Dcp1a Ca13 Dld Pnpt1 Socs2 Tex261 Unc13c Ccng2 Mfsd1 Flt1 Nt5c2 Elf2 Nt5m
Pias2 Mettl21c Fbxo5 Zmpste24 Myh10 Mrpl47 Wdfy3 Znrf2 Atp6v0d2 Ifnar1 Hspa9 Pnkd Pla2g4a Vps36 Tbc1d22a Dhx36 Glcci1 Rock1 B4galt1 Arhgap31 Blcap Cdo1 Cacna1s Cd200 Ankrd10
Ahctf1 Tmem69 Pkn1 Usp18 Angel2 Fbxo40 Wasl Cyb5b Kif5b Ptpn1 Orc3 Dusp22 Hdac4 Tfpi Lrrc40 Scamp2 Zfp827 Mepce Fbxo3 Ctsc Dio2 Cabin1 Snn Qpct Rcor1
Por Naa25 Pten Rbm28 Oaf Arhgef2 Ppwd1 Eps15l1 Atp2b1 Rpl39 Myo1b Dnm1 Rnd1 Nptn Plekho2 Asah1 Sema3a Zfp869 Slc30a1 Cerk Slc25a51 Usp34 Ipo8 Crkl Obsl1
Sdf4 Grik2 Asb4 Cep120 Rabgef1 Tespa1 Rabgap1 Fam3c Skp1 Psmg1 Ncbp3 Tmem156 Ckap4 Aak1 Eif4ebp2 Gpr35 Zc3h18 Osbpl11 Creb3l2 Orai3 Bag3 Lig3 Sumf1 Akirin2 E130308A19Rik
Aass Fundc2 Atg4c Bcas3 Ccar1 Whamm Psmd3 Zfand6 Mrpl18 Clint1 Itgb8 Abce1 Fam98b Gjb2 Atg2b Alkbh5 Ngly1 Ormdl1 Slc35a5 Fbxw4 Clcc1 Bphl Copa Pip5k1c Fastkd1
Csnk1g1 Ift80 Plaa Nfx1 Fam98a Tbc1d10c Aqp3 Gpr22 Arhgap5 Tm2d2 Abhd17c Sprtn Smarca2 Igsf3 Inpp4b Bpnt2 Icmt Sfxn4 Rab31 Rnft1 Pak2 Cpox Rcor3 Prpf40a Kdelr1
Anxa7 Orc6 Gjb1 Ppm1a Ctif Tmod1 Ncapg Grb10 Aox3 Fn1 Ankrd50 Tmod2 Cyld Gata4 Abhd11 Med7 Ptpn13 Sema3d Dpysl2 Hba-a1 Pgd Reep5 Fbxo45 Usp48 Gss
Cpm Cdh8 Dtna Klf10 Zcchc7 Rnf168 Slc39a11 Aif1 Tle1 Bace1 Angptl3 Cenpb Pdia3 Ints3 Slc27a4 Lypla1 Med28 Rbm20 Ythdf3 Gpr137b Nlk Nlrc5 Ddx17 Ccnt2 Zfp266
Aif1l Cops8 Ctr9 Kntc1 Dis3 Agap3 Nbdy Aspn Art4 Tnf Rac2 Myef2l Slc12a4 Nr2f2 Retreg1 Ociad2 Chmp2a Dok7 Luzp1 Zfp513 H13 Nars1 Cyp4a32 Eif3j2 Aftph
Pole Ctnnd1 Agpat5 Ppp2r2b Pik3c2a Hat1 Emc8 Nbas Pofut1 Dennd4b Pdcl3 Akr1c20 Nckap1 Mob1a Paqr9 Tm9sf1 Il13ra1 Ube2d1 Strip2 Ktn1 Smurf1 Cdip1 Hps4 Srpk1 Rest
Zfp36 Ints15 Itpr1 Sacm1l Ubr2 Cwf19l2 Myo1f Nuf2 Guf1 Ttbk1 Pld2 Prrc2b Kdm1b Tex10 Tasp1 Fzd7 Adgrg1 Nes Cnot9 Muc16 Ctsl Psmd8 Saa4 Taf7 Phf14
Sting1 Jmjd1c Hsp90b1 Bgn Xpo6 Asxl2 Rpa2 Mrtfb Snap29 Fkbp9 Ccdc97 Srf Dusp8 Tnpo1 Znhit3 Dab2ip Aqr Nckap1l Snx2 Sgsh Six5 Ubiad1 Nek2 Dapk3 Ptcd3
Abca7 Fam117b Mob4 Nadk Kcnq3 Hspa2 Sf1 Ypel5 Myo10 Cdt1 Ctbp1 Arid3a Otud6b Zbtb1 Stx6 Mboat2 Erich1 Derl1 Ppp5c Ssr2 Fam120c Ogt Tubgcp3 Kif3a Kcnb1
Tmcc3 Tmem39a Gria3 Slc38a4 Isoc1 Socs1 Ank3 Hspb1 Snx10 Map2 Cd82 Pdpk1 Clock Slc30a5 Kif13b Zfx Pals1 Rpusd4 Abcd3 Cisd2 Setx Kars1 Rnf10 Slc22a1 Setd7
Etf1 Abcc5 Ppp6c Specc1l Tpm2 Stx8 Araf Csf1r Lgr4 Traf1 Mapk1 N4bp2 Myh3 Mrtfa Ndufv1 Tmem62 Clybl Ern1 Phf10 Phlda1 Plekhf2 Scfd1 Xpnpep3 Shoc2 Card10
Rb1cc1 Ptprf Pikfyve Abcb11 Eif3d Syt7 Zcchc14 Lama4 Plxna3 Apobec2 Ptch1 Mavs Atf2 Mcm3 Fuca1 Rrad Dnajc7 Brd4 Wbp11 Soat1 Cnbp Wnt5a Eef2 Lrrtm4 Afg3l1
Klhdc2 Desi2 Spast Rxrg Srebf2 Elmo2 Bst2 Acbd7 Chchd3 Slc43a2 Dapk1 Dse Trim34a Nagpa L3mbtl2 Mbtps1 Cdc23 Zfp839 Pou2f2 Pfkp Cpn2 Rpe Parp11 Gdi2 Snai1
Ankrd37 Asah2 Lix1l Cdc42se1 Ankmy2 Aldob Rc3h1 Gstp3 Brdt Top2b Dpf2 Cdk7 Scml4 Lamb2 Pi4kb Vps13d Slc25a4 Trnt1 Tnfrsf1a Pmpcb Cyp11a1 Art1 Mras Abcd1 Amigo1
Rpap3 Ube2f Fbp2 Icam1 Zranb1 Tmbim6 Sdhb Epn3 Sspn Actn2 Fgf13 Slc25a24 Ehbp1 Ly6e Gtf2h5 Mall Atp2c1 Klhdc1 Dhrs3 Klhdc3 Mideas Rps3a1 Bcam Reps1 Ddx43
Mpdz Chaf1a Rasa1 Scaf4 Nolc1 Snta1 Mark3 Uqcc1 Magohb Col6a1 Phf2 Zfp810 Fndc3b Smyd2 Ccdc18 Ddx50 Cd36 Spring1 Ccdc85c Bex3 Rnpc3 Siah2 Mix23 Vwa5a Dr1
Pon3 Mbp Cyc1 Pgam5 Gmip Abcf2 Ubxn7 Fbrsl1 Gstm7 Fbxw17 Fgd4 Dop1a Slc25a37 Rida Ep400 Zc3h13 Rbm15b Yeats2 Rapgef2 Dynlt3 Atxn1 Keap1 Acsf2 Uso1 Rab11fip2
Ttc28 Vegfa Rad54l2 Cxcr4 Kif16b Traf7 Pcdh7 Dnajc1 Eif2ak2 Snx24 Sema6d Kbtbd8 Ppp1r9b Mbtd1 Ctnnb1 Zfp629 Nsd1 Luzp2 Aicda Plekhh1 Rapgef1 Rars2 Hpse Nxf1 Cbx6
Rnpepl1 Prdx1 Slfn1 Slc39a6 Asf1b Wsb1 Btaf1 Nrap Tcp11l2 Micos13 Brcc3 Ywhah Spg7 Dnlz Rundc3b Pigk Arhgef5 Pdcd6ip Grem2 Sae1 Gpbp1 Ints7 Dhx8 Ckap5 Cdk14
Pip4p2 Cox6c Hoxa10 Pag1 Armc8 Fastkd5 Tnik Klhl21 Mmp14 Echs1 Ddx56 Nup88 Zfp36l1 Rragd Gnl3l Abcg8 Tpm1 Vbp1 Chac1 Med12l Tnip1 Bysl Tmem183a Zc3h7a Zhx1
Ugt3a1 Cars1 Ptgir Zfp369 Taf6 Hspa12b Sc5d Tex264 Lbr Wdfy4 Cacng4 Esrrb 2310022A10Rik Creld1 Egln3 Net1 Nr3c2 Ksr1 Per1 Pigt Cklf Crybg1 Wipf1 Ggps1 Arg1
Thrap3 Zfp180 Erlec1 Ube2c Socs4 Taf1b Gabpb2 Ap3s2 Slc38a7 Msmo1 Cog7 Plk1 Srsf5 Plxnb2 Hnrnpa3 Ago3 Gda Gpm6a Apaf1 Fam241a Slc25a32 Ccr7 Dicer1 Rnasek Ddx3y
Alad Ak4 Prickle3 Ggnbp2 Atp1b1 Polr1b Pkd2 Twsg1 Emc3 Txndc12 Cdon C9 Anapc1 Atp2b4 Trappc1 Irf3 Denr Mfsd2a Ccs Mrpl44 Rara Lin7c Pgap2 Morf4l2 Kdm2a
Dhx29 Spaca6 Tmem161a Lztr1 Gcsh Suox Intu Cog8 Kif18a Neurl4 Gm49356 Gyg1 Pgp Kdsr Cep55 Alg11 Maml3 Ube2n Igf2bp2 Snx30 Ppp1r10 Vps39 Fndc3a Lrpprc Selenbp1
Dcbld1 Cers5 Slc38a6 Fiz1 M6pr Il2rb Ppp1r3f Itsn1 AI597479 Psmd13 Spopl Taf15 Zxdc Nlrp10 Dpys Dck Nelfa Osbpl9 Hectd1 Cabcoco1 Nme1 Faap20 Ranbp6 Magi1 Ccdc71l
Gpam Ddx28 Fxr1 Gna13 Cdk17 Hdac5 Psen1 Epha7 Dexi Mcm2 Jdp2 Mettl26 Rnf213 Pecr Herc1 Rnf4 Scpep1 Ufd1 Golph3 Btbd10 Des Slc66a2 Tspyl1 Vasn Armcx2
Phf3 Mecp2 Trib2 Klf4 Ankib1 Tmem184c Prdx5 C2cd5 Capn7 Ino80d Ralgapa2 Med6 Prag1 Nrde2 Agl Mycbp Hes1 C8b Nbn Gabarapl1 Uox Cenpc1 Castor1 Nt5c1a Trp53inp1
Fkbp15 Sp1 Cib1 Bach2 Ar Ncor2 Prkcsh Gm57857 Wdr24 Il1rap Smarcb1 St8sia4 Colgalt1 Alcam Slc12a8 Xdh Ilrun Glod4 Urb2 Gc Pdap1 Prkcq Ergic1 Ezr Cyp7a1
Samd9l Pml Zfp217 Ide Plxnb1 Mef2d Cacul1 Mis18bp1 Ahcyl1 Vta1 Samsn1 Zfr Trip12 Ephb1 Pgm2l1 Sipa1l1 Trp53bp2 Cebpzos Zfp799 Cntn3 Proser1 Igsf9b Mettl3 Dvl3 Ing1
Spns1 Pgap3 Gm29427 Alg10 Ube2q1 Reep1 Wwp1 Gas2l3 Mdc1 Mocos Cst7 Vma12 C1galt1 Cdc7 Tmem121b Ulk1 Dusp6 Rfxank Snx18 Nufip2 Kbtbd6 Bhlhe41 Phf11b Itga3 Otulin
Tmbim4 Thsd7b Il12rb2 Ogdhl Luc7l3 Cfi Msantd4 Kif21b Apc2 Zfp597 Ing4 Gpr107 Tfam Slco1a4 Tcp11l1 Ms4a6b Grn Ccnc Synpo Park7 Eya3 Apom Sri Aff1 Rgp1
Neo1 Plekhj1 Pitrm1 Tspan12 Rab3gap2 Gen1 Dnah8 Ppp1r3b Amotl1 Abl1 Map4k4 Cep104 Zkscan6 Mapk9 Spcs3 Gnl2 H3f3b Pianp Bcl2l1 Elovl1 Polr2b Ddias Ikzf4 Cyp4a10 Urod
Sft2d3 Chuk Tmem109 Ndrg4 Lclat1 Xrn1 Nsmaf Mmachc Spns2 Inpp5b Fkbp5 Rxrb Mrpl58 Nxpe3 Fancg Jph1 Cetn2 Ccny Gzma Palb2 Got1 Prkd2 Il6 Plekhb1 Cldn1
Zfp292 Map1a Shld1 Map3k1 Eif3b Hbp1 Lsm12 Ndufaf6 Flnb Cyp2d26 Katnal1 Cct8 Mbd2 Trim2 Virma Arl8b Pim2 Bicd2 Lzts2 Ddost Cadps Lars1 Col5a3 Tmed3 Ubr1
Itpkb Melk Nkiras2 Gnai2 Gnas Acss1 Prkab1 Pde4d Manba Slc12a2 Usp25 Cntrob Prkar1a Drg1 F12 Prr14l Serpinc1 Nln Jagn1 Atp6v1e1 Snapc1 Lpin1 Nopchap1 Tmem11 Homez
Ift172 Ero1a Upp2 Atxn1l Slc17a6 Cyp3a11 Fahd1 Sos1 Sco2 Lnpep Aurkaip1 Zfp715 Mxi1 Ggta1 Tpm4 Egr2 Cipc Ccdc171 Inpp5f Ankrd16 Klf11 Rraga Ss18l2 Ipo4 Tmem185b
Sh3bgrl Phactr4 Egln1 Akt3 Slc12a6 Adgre5 Tent2 Fasn Dguok Per3 Bscl2 Zfp652 Zfp729b Tmem9b Ipo5 Rnf2 Cstf2t Jak3 Bmp2k Peli2 Alpk3 Slc45a4 Slc10a1 Mllt1 Atp5po
Ddx5 Mical2 Tfrc Iigp1 Wdr41 P2ry2 Thbd Tk1 Med10 Ubr4 Lat Tkt Fbxo32 Peg10 Rheb Dst Scaf8 Ankra2 Ets1 Txnrd1 Parg Sec31b Ppp1r12c Arl13b Aph1c
Brd3 Cd47 Nsf Steap3 Zfp248 Itgb1 Limd2 Glmp Togaram1 Abtb3 Cpsf4l Tmem198b Arrb2 Cisd1 Ndfip1 Pum3 Irag2 Mtmr1 Nfkbiz Polq Cyrib Sh3kbp1 Zfp35 1110059E24Rik Rbm18
Rbm12b2 Sphk2 Trps1 Wipi1 Chd6 Cd59a Cpeb1 Stx12 Rwdd2a Kif2c Rilp Polr3f Klf15 Rtcb Wdr43 Arl4d Prkaa2 Tdrd7 Jup Cd300lg Dgkd Zzef1 Lsm8 Zfhx4 Rnf152
Bcl2l11 Gabpb1 Stau1 H2az2 Abraxas2 Dusp10 Gm20547 Mat2b Me2 Upf2 Bag6 Fer Arhgef17 Trip13 Creb3l1 Bdp1 Etnk2 Rnf26 Cemip2 Eif2s3y Mre11a Rfx3 Diaph1 Fas N4bp1
Dync2h1 Abl2 Rttn Psma4 Slc17a3 Dnm2 Ccdc137 Stk4 Gm8369 3425401B19Rik Luc7l Atp1b2 Vps50 Atf5 Mtss2 Ppp2r2a Schip1 Hbs1l Gan Bcor Fsbp Tbc1d9 Phtf2 Calr Pip4k2a
Ppfia1 Tnrc6b Runx3 Zbtb18 Vma22 Parp16 Asb7 Nbr1 Egr3 Irf5 Zscan26 Ptprc Cds2 Med23 Aff4 Grem1 Ufc1 Fbxl5 Larp4 Cish Actn4 Lrp5 Faim Lcp2 Prkce
Epc2 Tcaf1 Bcas2 Abca6 Zyg11b Pde4b Exosc10 Trim28 Ppp1ca Rnf126 Atp5pd Alpk2 Gabra2 L3mbtl3 Ftcd Ier5l Cth Ddx19a Atg2a Nr3c1 Mtres1 Ppp1r12b Ubn1 Thoc1 Ubp1
Cd226 Leo1 Zfp874a Atp5f1a Tbl3 Ptgr3 St3gal1 P4hb Mylip Alkbh3 Sin3a Fadd Nisch Rtn4 Prr11 Cep97 D17H6S53E Mtmr2 Sra1 Supt6 Coro7 4930453N24Rik Sft2d2 Bltp3b Aldh18a1
Jak2 Arhgap24 Zfp623 Baz2a Rnf216 Anp32a Mctp2 Hnrnpm Mgst3 Fbxw7 Serpina3f Smc4 Htr1b Get1 Smad4 Tmem179b Lin37 Twf2 Galnt11 Asb11 Atg9a Hnrnpc Hmgcr Pif1 Rap2b
Gtpbp2 Mrps30 Cdc42ep2 Itga7 Sfxn1 Ednra Tomm22 Ralgps2 Mphosph10 Rbm15 Rufy3 Atosb Ube2e1 Ccnd2 Cdc14a Rcc1l Coq6 Poldip2 Slc38a10 Rubcn Zim1 Cyp2c68 Dnajb9 Znrf3 Crebl2
Iars2 Timmdc1 Emc6 Recql Reep3 Brd10 Ube2w Acbd3 Tm6sf1 Vangl2 Glb1 Slc22a17 Heatr5a Tafazzin Skil Ubr5 C3 Canx Gypc Cnot4 Cxxc1 Mrpl57 Plcb4 Itfg1 Nmnat1
Eef1b2 Elk3 Diablo Hspb7 Clcf1 Arid4a Rnf187 Tmem135 Sec11c Cdc42ep3 Zbtb33 Hmox2 Pitpna Morc3 C1qtnf2 Ubxn2b Zswim3 Plrg1 Gtf3c3 Bcl9 Cnst Tiparp Uhrf1 Ddx47 Zfp760
Oga Actr2 Lurap1 Cdc37 Ddx3x Cenph Plod2 Pcgf3 Zcchc3 Ppp1r7 Rpf2 Myh9 Stat5a Sod2 Ulk2 Sec14l1 Hspa14 Nfu1 Ier3 Msl2 Adam17 Pcf11 Wdr83os Pkd1 Cryab
Nap1l4 Efr3a Tmed7 Rtf2 Usp15 Cpt2 Fasl Hapstr1 Erp44 Ddx41 Atf7ip Atg4a Sox9 Frg1 Ppm1d Nras Mrps27 Xkr9 Ankle2 Itsn2 Sp6 Tab2 Ccnf Clptm1l Zranb3
Rftn1 Pcm1 Slc25a3 Trappc12 Arap1 Rassf3 Azgp1 Arfgef2 Cstf3 Nfyc Spock2 Elf1 2900026A02Rik Gucy1a1 Sipa1l2 Pfkm Mtor Pigs Cox10 Mob1b Usp4 Zfp938 Ahi1 Ttc33 Mrpl9
Prkaa1 Dcaf13 Prnp Scaf11 Calcrl Arrdc3 Klhdc8a Smim8 Rragc Cdca4 Ttc38 Mid1 Rab44 Glrb Fzd6 Atp6ap2 Pwwp3a Chsy3 Eif3e Slain2 Tspan9 Tsg101 Nadk2 Nmrk1 Gprasp1
Tdrd3 Fbxo7 Akr1b10 Prrc2a Ttc5 Acss2 Fus Peli1 Gde1 Plbd2 Smc6 Stxbp5l Ipo7 Myh14 Uqcrh Mrpl39 Lsm14b Ippk Xxylt1 Enah Vgll3 Rmdn1 Cd276 Ndufa7 Epor
Fbxw10 Asph Mau2 Bnip3l Eef1akmt1 Gbe1 Plce1 Inppl1 Sema4d Il2ra Bicd1 Ankrd33b Mapre2 Rbm4 Hyou1 Slc25a47 Gm45140 Nipa1 Ino80b Sik2 Glo1 Usp33 Carmil2 Ehbp1l1 Slc35a4
Dzip3 Hic1 Vipas39 Zmym2 Macrod2 Spart Amy1 Lair1 Etfrf1 Cracr2a Dek Casd1 Cpne3 Nacc2 Gpr37l1 Ddx52 Ap2a2 Ube2t Ccz1 Id3 Abcf3 Dmac2l Cd2bp2 Brca1 Sirpa
S100pbp Tsku Rnf44 Gldc Ppat Ankrd28 Mospd1 Clip4 Sgta Rnf40 Orm2 Evi2 Cox17 Rce1 Prpf4b Ehd4 Twf1 Gpd1l Grb14 Tpr Irs2 Pdlim2 Tkfc Bbs2 Peg3
Klhl22 Ttll4 Mtarc2 Wdr13 Inca1 1600014C10Rik Sybu Eif2ak1 Arhgdia Ercc3 Dcaf10 Kifap3 Cd55 Dhrs1 Col18a1 Snrpb2 Egfr Mars1 Slc25a23 Mynn Csgalnact2 Fuca2 Gcnt1 Chd8 Coq3
Cdadc1 Spop Samd4 Emd Pde12 Gbp7 Chd9 Kdr Kcna2 Tpp2 Mrps18a Capn2 Camta1 Rasal3 Suz12 Nop58 Dazap2 Zfp280d Spc24 Shcbp1 Rap2c Aldh1b1 C87436 Ilk Igfbp5
Suco Ncoa3 Ercc5 Zfp91 Cdk12 P3h1 Lama3 Pak1 Tmem248 Rab2a Ncapd2 Ccdc88a Ptprj Kit Map3k4 Rps6ka1 Ube2r2 Med17 Sdad1 Ankrd17 Ubap2l Srbd1 Cacybp Cnot7 Thra
Snapin Rps6ka5 Sesn1 Clcn5 Tom1l1 Zfp52 Ret Commd1b Impa2 Iftap Tacc3 Nfya Kat7 Anapc7 Hs2st1 Sin3b Mlh1 Pank2 Rhoq Slc31a2 Fgg Pclaf Foxj3 Rgcc Slc22a23
Ap3m1 Hectd2 mt-Nd5 Wtap Cnih1 AW209491 Chm Asb1 Sp2 Pwwp3b Chmp1b Wdr47 Baat Sertad2 Commd6 Ddx46 Zfp712 Actr8 Frmpd1 Strn4 Capzb Gls Haus6 Dnm1l Coq10a
Hoxc10 Zbed6 Adcy1 Ints12 Cuedc1 Sgpl1 Dync1li2 Rnf149 Tecpr2 Kdm4a Gm49909 Slc38a1 Selenop Taok1 Nkrf Sugp1 Skp2 Retreg3 Gtf3c4 Phyh Ssh1 Slc17a2 Blmh Clcn3 Spag9
Asxl1 Kdm3a Ttpa Clic1 Myo9b Zfp608 Tab3 Ado Rsf1 Gm4952 Slc4a4 Cmklr1 Top1mt Htt Pip4k2b Dtl Med14 Tgfb1 Cd300a Eri1 Erbin Srd5a3 Tmem208 Dpp3 Hycc1
B4galt5 Wdr36 Ccrl2 Gtf2h1 Atxn7l3b Myadm Pck1 Hikeshi Impa1 Nudt4 Fdxacb1 Zc3h15 Tbpl1 Slc48a1 Zbtb43 Spag7 Mcm5 Pdss2 Myof Ppt1 Hsd11b1 P2ry1 Cep350 Kif11 Nemp2
Lcn2 Zmat3 Api5 Itpr3 Bcat2 Creb3l3 Gsta4 Zfp143 Rab22a Nin Ice1 Mllt6 Iws1 Trim55 Lrp6 Phf6 Dgka Cript Marchf6 Ip6k1 Flii Ctcf Ncbp2 Fam13c Smg8
Cyb5r1 Prdx3 Clec2d Tfe3 Terf2 Csrp2 Dpp4 Dnajc11 Scamp1 Sec16b Phf20 Ubl4a Eif4b Gpd2 Inhbb Ephx1 Fgfr1 Anp32e Kansl1l Lrrk1 Cdc25b Stn1 Dbnl Dctn1 4933427D14Rik
Dock8 Tmem182 Nup133 Zfp148 Srsf3 Gfod1 Pmp22 Mafg Lrrc8d Stt3a Aimp2 Prkar2a Ntn1 Aqp11 Golga1 Sike1 Adcy6 Sox11 Ptk2 Naxd Snx16 Rassf5 Las1l Cip2a Aspm
Vps16 Pdhb Tfcp2l1 Elovl6 Pramel12 Pias4 Prmt7 Slc4a11 Washc4 Atxn2 Rel Endog Lrrc8b Zfp24 Ephx4 Ap5m1 Anpep Bkgd Ankrd9 Mark2 Zfp638 Hnrnpdl Zfp664 Mpi Aebp1
Gpr146 Klhl17 Ptpn6 Atox1 Rasgrp2 Odf2l Mlxip Mtcl2 Rabl6 P2rx5 Fndc5 Rnf138 Rimoc1 Mtif2 Arid5a Tnfrsf8 Rundc1 Ly9 Commd10 Zbtb7c Rnf14 Chmp7 Kazn Slamf1 Pon1
Fibp Mfhas1 Rin2 Ift70b Ago2 Elp5 Dchs1 Cdr2 Zbtb7b Decr1 Rfesd Zfp961 Hs6st1 Naaladl2 Pgpep1 Exoc2 Zmat2 Nexn Ccpg1 Slc38a9 Ints4 Pcnx1 Cd4 Cdc5l Ube2g1
Tut4 Smc1a Bin1 Ikbke Grk2 Ythdc2 Inpp5e Rab11fip1 Scn8a Manea Ccni Ldha Cct5 Tmt1a Palld Zxdb Psmc2 Greb1l Col15a1 Lonrf1 Heyl Agap2 Ankrd13c Mrpl24 Pafah1b1
Marf1 Psmc6 Acvrl1 Myom1 B3galt6 Egr1 Stab1 Zbtb24 Atrn Usp5 Pdgfra Kremen1 Mlx Bcl2l13 Taf8 P2ry10b Pabpc4l Gnai3 Ccnl2 Zfp800 Golm1 Snx29 Acot2 C1ql3 Pdk2
Arpc2 Fundc1 Tnfrsf13b Gla Slc12a5 Zfp706 Fbxo34 Atp1a3 Ncam1 Pfdn2 Pacs2 Myog Tbc1d14 Acaa1b Hipk2 Uspl1 Negr1 Stambp Ino80 Rnd3 Nr2c2 Nup214 Adam10 Brwd1 Lancl1
Neu3 Slc25a11 Exd2 Nck2 Slc44a2 Tbl1xr1 Zfp592 Actr1a Nos3 Bmp2 Sqor C1d Vdac2 Zfp12 Madd Fam222a Polh Ak6 Gsta3 Zdhhc8 Msr1 Abcc1 Carns1 Ube2i Nfyb
Tmem63a Ppp2r5c Crlf3 Npc1 Pex14 Zc3hav1l Hnrnpk Rad17 Tada2b Pdia4 Tep1 Ambra1 Hnrnpd Kif1c Nfkbid Alg14 Fign Nop9 Patj Rapgef6 Cggbp1 Tnfrsf26 Gpr34 Tagln2 Elk1
